# dorsal spinal nerve

Organism: Danio rerio
Source: ZFIN single-gene phenotypes, by affected structure or process
Aspect: zebrafish anatomy

Dorsal branch of the spinal nerve, coursing dorsally and caudally between the muscle and the vertebrae. It remains in the center of the muscle segment and could be followed to the dorsal aspect of the muscle. MiP primary motoneuron axons extend in this branch.

Genes whose perturbation gives this phenotype (1):
- l1camb (L1 cell adhesion molecule, paralog b): (morphology) zf2140Tg + MO4-l1camb ZDB-PUB-190308-14; (myelination decreased occurrence) zf2140Tg + MO3-l1camb ZDB-PUB-190308-14; (myelination decreased occurrence) zf2140Tg + MO4-l1camb ZDB-PUB-190308-14

Identifier: ZFA:0005663
Synonyms: dorsal nerve
Parent terms: is a spinal nerve
